Organism: Homo sapiens
Source: Rat Genome Database disease ontology annotations
Evidence codes: EXP inferred from experiment; IAGP association of genotype and phenotype

Genes annotated directly (4):
- DARS2 (aspartyl-tRNA synthetase 2, mitochondrial): IAGP from ClinVar PMID:17384640
- PHIP (PHIP subunit of CUL4-Ring ligase complex): IAGP from ClinVar PMID:25741868
- SLC29A3 (solute carrier family 29 member 3): EXP from CTD PMID:22238637
- VWF (von Willebrand factor): IAGP from ClinVar PMID:20492463

Further genes annotated to more specific terms (35):
ABCB7, ABL1, APOE, BRAF, CD163, CDC42, COL5A2, DCLRE1C, ELP1, HAVCR2, IDO1, IL18, IL33, IL33R, ITPR1, JAK2, LIPA, LOC130005193, MLPH, MYO5A, NPC1, NPC2, NRAS, PRF1, RAB27A,
RAG1, RAG2, RANBP2, RC3H1, RCBTB2, SMPD1, STAT3, STX11, STXBP2, UNC13D

Disease: histiocytosis
A lymphatic system disease that is characterized by an excessive number of histiocytes.
Identifier: DOID:3405
Synonyms: chronic histiocytosis X; Hand Schuller Christian disease; histiocytoses
Parent terms: is a lymphatic system disease
Child terms with annotated genes: malignant histiocytic disease (5); Langerhans-cell histiocytosis (1); non-Langerhans-cell histiocytosis (31)
